GO term: positive regulation of interleukin-1 beta production
Species: Danio rerio
Database: Gene Ontology annotations
Description: Any process that activates or increases the frequency, rate, or extent of interleukin-1 beta production.
Identifier: GO:0032731
Synonyms: positive regulation of IL-1 beta production; up regulation of interleukin-1 beta production; up-regulation of interleukin-1 beta production; upregulation of interleukin-1 beta production
Parent terms: is a regulation of interleukin-1 beta production; is a positive regulation of interleukin-1 production
Regulates: positively regulates interleukin-1 beta production
Aspect: biological process
Evidence codes: ISS sequence or structural similarity; NAS non-traceable author statement

Genes annotated directly (5):
- caspa (caspase a): involved in, NAS PMID:30150286
- caspb (caspase b): involved in, NAS PMID:30150286
- nlrp1 (NLR family pyrin domain containing 1): involved in, NAS PMID:30150286
- pycard (PYD and CARD domain containing): involved in, NAS PMID:30150286
- stmp1 (short transmembrane mitochondrial protein 1): involved in, ISS

Complexes and other annotated entities (2):
- NLRP1 inflammasome, variant 1: involved in, NAS PMID:30150286
- NLRP1 inflammasome, variant 2: involved in, NAS PMID:30150286
